negative regulation of MyD88-independent toll-like receptor signaling pathway
Bos taurus, Gene Ontology annotations

Any process that stops, prevents, or reduces the frequency, rate, or extent of MyD88-independent toll-like receptor signaling pathway.

Identifier: GO:0034128
Synonyms: negative regulation of MyD88-independent TLR signaling pathway; negative regulation of MyD88-independent toll-like receptor signalling pathway
Parent terms: is a negative regulation of toll-like receptor signaling pathway; is a regulation of MyD88-independent toll-like receptor signaling pathway
Regulates: negatively regulates MyD88-independent toll-like receptor signaling pathway
Aspect: biological process
Evidence codes: IEA electronic annotation

Genes annotated directly (1):
- SARM1 (sterile alpha and TIR motif containing 1): involved in, IEA
